NAA20 (Homo sapiens): relations recorded in curated interaction databases

NAA20 interacts with ACVR1 (BIND/BioGRID) [PMID 15761153]; ADIPOR1 (IntAct/BioGRID) [PMID 21988832]; AKAP1 (BioGRID) [PMID 33961781]; ALKBH8 (BioGRID) [PMID 35831314]; BCAM (BioGRID) [PMID 35831314]; BMPR1B (BIND/BioGRID) [PMID 15761153]; CACYBP (BioGRID) [PMID 26344197]; CHN1 (BioGRID) [PMID 35831314]; CIRBP (BioGRID) [PMID 26344197]; IKBKB (BioGRID) [PMID 19716809]; IKBKE (IntAct) [PMID 17353931]; MARS1 (BioGRID) [PMID 26344197]; NAA15 (BioGRID) [PMID 26344197]; NAA25 (IntAct/BioGRID) [PMID 18570629, 22939629, 26344197]; NHEJ1 (BioGRID) [PMID 22939629]; PAK4 (BioGRID) [PMID 26344197]; REG1A (BioGRID) [PMID 33961781]; SCML2 (BioGRID) [PMID 35831314]; SMAD1 (BIND) [PMID 15761153]; SMAD5 (BioGRID) [PMID 22939629]; SMURF1 (BIND/BioGRID) [PMID 15761153]; SWAP70 (BioGRID) [PMID 26344197]; TGFBR1 (BIND/BioGRID) [PMID 15761153]; TNFRSF8 (IntAct/BioGRID) [PMID 28514442, 33961781].
NAA20 is in a complex with NAA25 (IntAct) [PMID 14681455, 18570629, 22814378, 30054468].